Gene set: JHH-5
Species: Homo sapiens
Database: Enrichr library DepMap CRISPR GeneDependency CellLines 2023
Set type: genes whose CRISPR knockout reduces the fitness of a cancer cell line
Resource: https://depmap.org/

Genes (461):
AARS2, ACACA, ADAT3, ADSS2, AHCYL1, AIFM1, AKT2, ALG8, AMY2A, ANKRD49, AQP7, ARF1, ARHGAP21, ARHGEF7, ARID2, ARID3A, ATIC, ATMIN, ATP23, ATP5ME, ATP5MG, ATP5MGL, ATP5PF, ATP5PO, ATPAF2,
AVPR1A, BAMBI, BCS1L, BRCA1, BRI3, BRMS1, C19orf25, C1orf122, C1QBP, C1QTNF4, C9orf78, CAD, CAND1, CARM1, CARS2, CCDC43, CCDC9, CDC42SE1, CDK6, CEBPA, CENPO, CENPP, CEP131, CEP135, CEP85,
CHCHD5, CHKA, CHTF8, CIP2A, CKS2, CNIH2, CNN2, CNOT7, COA3, COA5, COA6, COA7, COASY, COP1, COQ2, COQ5, COQ7, COX10, COX11, COX15, COX18, COX19, COX4I1, COX5B, COX6C,
COXFA4, CPAP, CTDNEP1, CTNNB1, CUL2, CXXC1, CYB5R4, CYC1, DARS2, DDX1, DDX28, DERL2, DET1, DHX30, DMAC1, DNLZ, DOLK, DPM3, DPY30, EARS2, EEFSEC, EGFR, EIF3L, EIF5AL1, EP300,
EPC1, ERAL1, ERBB2, EXT1, EXTL2, FADD, FAF2, FAM50A, FAM89B, FARS2, FASN, FASTKD5, FBXO11, FIS1, FKBP1A, FOXA1, FOXA2, FOXRED1, FPGS, FUCA1, GART, GATAD2A, GATB, GATC, GET1,
GFM1, GJA3, GLMN, GLRX5, GOLGA8N, GPAT2, GRSF1, GSDMA, GTF3C6, GTPBP10, GTPBP8, H2BC3, H4C1, H4C5, HAPLN2, HARS2, HCCS, HDGFL2, HEMK2, HIC2, HIGD2A, HIKESHI, HNF1A, HSD17B10, HSD17B12,
HSF1, HSP90AA1, HSPA14, HUS1, IBA57, ICMT, IGF1R, IMMT, IMPDH2, INS, INTS10, INTS14, INTS15, IREB2, ISCA1, IST1, ITGAV, ITM2B, JMJD6, KAT2A, KATNB1, KCNA3, KCNC4, KCTD10, KIF18B,
KIF2C, KIFBP, KMT5B, KRAS, KRT33A, KRT72, KRTAP4-5, KRTAP5-1, KRTAP5-3, KRTCAP2, LAMTOR4, LARS2, LCE3A, LCMT1, LDLR, LGALS7B, LGALS9, LGALS9B, LIN28B, LRRC37A2, LRRN4CL, LSM12, LTBP3, LYSMD1, MALL,
MAPK1, MAPKAP1, MARCHF6, MBD3, MED10, MED19, MED24, MED7, METTL1, METTL17, MIB1, MICOS10, MICOS13, MIOS, MIPEP, MIX23, MPRIP, MRE11, MRM2, MRPL12, MRPL13, MRPL14, MRPL15, MRPL16, MRPL17,
MRPL18, MRPL19, MRPL20, MRPL22, MRPL23, MRPL24, MRPL28, MRPL3, MRPL40, MRPL46, MRPL47, MRPL51, MRPL54, MRPL58, MRPL9, MRPS15, MRPS18B, MRPS18C, MRPS2, MRPS25, MRPS26, MRPS27, MRPS28, MRPS30, MRPS31,
MRPS33, MRPS35, MRPS6, MRPS7, MRPS9, MTA2, MTERF3, MTFMT, MTG1, MTHFD1, MTIF2, MTRF1L, MUS81, MXRA7, MYBL2, MYBPHL, NASP, NCKAP1, NCOA4, NDE1, NDUFA1, NDUFA10, NDUFA13, NDUFA2, NDUFA6,
NDUFA8, NDUFA9, NDUFAF3, NDUFAF4, NDUFAF5, NDUFAF7, NDUFB11, NDUFB2, NDUFB4, NDUFB5, NDUFB6, NDUFB8, NDUFC1, NDUFS1, NDUFS2, NDUFS7, NDUFV1, NDUFV2, NFE2L2, NIPBL, NME6, NOA1, NPB, NSUN4, NUDT8,
NUP58, NXT1, OR1E2, OR4A5, OR4C46, OR4D9, OR4S1, OR5L2, ORC3, OST4, PALB2, PARS2, PBRM1, PC, PCM1, PDCD6IP, PDCL3, PDE12, PDS5A, PDSS1, PET117, PFAS, PGM3, PHF12, PHF23,
PIGY, PIK3CA, PITPNM1, PLA2G12A, PMM2, PNISR, POC1A, POLG, POLR2M, POLR3D, PPA2, PPARGC1B, PPP6C, PPP6R3, PRORP, PRUNE1, PSG2, PSTK, PTCD1, PTK2, QRSL1, RAB10, RAB6A, RAB7A, RARS2,
RASGRP2, RCC1L, RCE1, RCOR1, RELA, RHBDF1, RICTOR, RNASEH2A, RNASEH2C, RNF168, RPIA, RPL41, RPUSD4, RRAGA, RREB1, RTRAF, RTTN, SAFB, SCYL1, SDHAF2, SEC62, SEPHS2, SEPSECS, SFTA2, SHOC2,
SINHCAF, SIPA1, SLC25A19, SLC25A26, SLC25A33, SLC25A5, SLC29A2, SLC33A1, SNRPA, SOS1, SPAG5, SSBP1, SSBP3, STAG2, STK40, STRIP1, STT3A, STX4, STXBP3, SUPT20H, SUZ12, SVBP, TACC3, TADA1, TADA2B,
TADA3, TAF5L, TAF6L, TAFAZZIN, TBC1D10C, TCF7L2, TEDC1, TEDC2, TEFM, TFB1M, THOC6, TIMM17A, TIMMDC1, TKT, TMEM165, TMEM245, TOX4, TPRKB, TRIB1, TRIM43, TRIM71, TRIP13, TRMT10C, TRMT61A, TSPYL5,
TUBB4B, TUBD1, TUBE1, TUFM, TWNK, UBA5, UBE2V1, UBL4B, UFC1, UFL1, UFM1, UMPS, UQCR10, UQCR11, UQCRB, USP17L13, USP18, UTP14A, UXS1, VEZT, VPS16, VPS52, WARS2, WDR26, WDR4,
XYLT2, YEATS2, ZBTB7A, ZC3H10, ZEB1, ZFAND5, ZNF217, ZNF236, ZNF622, ZNRD2, ZZZ3
